habituation
Danio rerio, ZFIN single-gene phenotypes, by affected structure or process

A decrease in a behavioral response to a repeated stimulus. This is exemplified by the failure of a person to show a startle response to a loud noise that has been repeatedly presented.

Identifier: GO:0046959
Parent terms: is a nonassociative learning
Aspect: biological process

Genes whose perturbation gives this phenotype (63):
- divat: (decreased process quality) divat<p178/p178> ZDB-PUB-150311-3
- pcxa (pyruvate carboxylase a): (decreased process quality) pcxa<p171/p171> ZDB-PUB-150311-3
- cacna2d3 (calcium channel, voltage dependent, alpha2/delta subunit 3): (decreased process quality) cacna2d3<p177/+>; cacna2d3<sa16189/+> ZDB-PUB-220715-8; (decreased process quality) cacna2d3<sa16051/sa16051> ZDB-PUB-220715-8; (decreased process quality) cacna2d3<sa16189/sa16189> ZDB-PUB-220715-8; 3 more
- tle3b (TLE family member 3, transcriptional corepressor b): (decreased rate) tle3b<a350/a350> ZDB-PUB-190402-7
- elfn1b (extracellular leucine rich repeat and fibronectin type III domain containing 1b): (decreased rate) elfn1b<a217/a217> ZDB-PUB-190402-7
- cnnm2a (cyclin and CBS domain divalent metal cation transport mediator 2a): (increased rate) cnnm2a<a357/a357> ZDB-PUB-190402-7
- chst12b.1 (carbohydrate sulfotransferase 12b, tandem duplicate 1): (increased rate) chst12b.1<a253/a253> ZDB-PUB-190402-7
- gpm6aa (glycoprotein M6Aa): (decreased rate) gpm6aa<a275/a275> ZDB-PUB-190402-7
- grin2aa (glutamate ionotropic receptor NMDA type subunit 2A a): (decreased rate) grin2aa<a280/a280> ZDB-PUB-190402-7
- cacna1c (calcium voltage-gated channel subunit alpha1 C): (decreased rate) cacna1c<a366/a366> ZDB-PUB-190402-7
- shisa9a (shisa family member 9a): (decreased rate) shisa9a<a218/a218> ZDB-PUB-190402-7
- cacnb2b (calcium voltage-gated channel auxiliary subunit beta 2b): (decreased rate) cacnb2b<a247/a247> ZDB-PUB-190402-7
- cnnm2b (cyclin and CBS domain divalent metal cation transport mediator 2b): (increased rate) cnnm2b<a258/a258> ZDB-PUB-190402-7
- tle3a (TLE family member 3, transcriptional corepressor a): (decreased rate) tle3a<a349/a349> ZDB-PUB-190402-7
- chrm4a (cholinergic receptor, muscarinic 4a): (decreased rate) chrm4a<a248/a248> ZDB-PUB-190402-7
- gigyf2 (GRB10 interacting GYF protein 2): (decreased rate) gigyf2<a273/a273> ZDB-PUB-190402-7
- chrm4b (cholinergic receptor, muscarinic 4b): (decreased rate) chrm4b<a249/a249> ZDB-PUB-190402-7
- satb1b (SATB homeobox 1b): (decreased rate) satb1b<a322/a322> ZDB-PUB-190402-7
- tsnare1 (T-SNARE Domain Containing 1): (increased rate) tsnare1<a362/a362> ZDB-PUB-190402-7
- bcl11ba (BCL11 transcription factor B a): (increased rate) bcl11ba<a238/a238> ZDB-PUB-190402-7
- fgt: (decreased process quality) fgt<p183/p183> ZDB-PUB-150311-3; (decreased process quality) fgt<p182/p182> ZDB-PUB-150311-3
- ntm (neurotrimin): (decreased rate) ntm<a308/a308> ZDB-PUB-190402-7
- gria1b (glutamate ionotropic receptor AMPA type subunit 1b): (increased rate) gria1b<a376/a376> ZDB-PUB-190402-7; (increased rate) gria1b<a377/a377> ZDB-PUB-190402-7
- snap91a (synaptosome associated protein 91a): (increased rate) snap91a<a337/a337> ZDB-PUB-190402-7
- uinh: (decreased process quality) uinh<p175/p175> ZDB-PUB-150311-3
- shisa9b (shisa family member 9b): (decreased rate) shisa9b<a219/a219> ZDB-PUB-190402-7
- syngap1a (synaptic Ras GTPase activating protein 1a): (decreased rate) syngap1a<a370/a370> ZDB-PUB-190402-7
- astn1 (astrotactin 1): (increased rate) astn1<a235/a235> ZDB-PUB-190402-7
- man2a2 (mannosidase, alpha, class 2A, member 2): (increased rate) man2a2<a298/a298> ZDB-PUB-190402-7
- mmp16b (matrix metallopeptidase 16b (membrane-inserted)): (decreased rate) mmp16b<a302/a302> ZDB-PUB-190402-7
- csmd1a (CUB and Sushi multiple domains 1a): (increased rate) csmd1a<a255/a255> ZDB-PUB-190402-7
- clcn3 (Cl-/H+ antiporter 3): (decreased rate) clcn3<a251/a251> ZDB-PUB-190402-7
- rgs6 (regulator of G protein signaling 6): (increased rate) rgs6<a318/a318> ZDB-PUB-190402-7
- grhd: (decreased process quality) grhd<p176/p176> ZDB-PUB-150311-3
- zdhhc17 (zDHHC palmitoyltransferase 17): (decreased process quality) zdhhc17<p174/p174> ZDB-PUB-150311-3
- tcf4 (transcription factor 4): (decreased rate) tcf4<a215/a215> ZDB-PUB-190402-7
- mad1l1 (mitotic arrest deficient 1 like 1): (decreased rate) mad1l1<a296/a296> ZDB-PUB-190402-7
- cdh16 (cadherin 16, KSP-cadherin): (decreased process quality) irbl<p173/p173> ZDB-PUB-150311-3
- ap2s1 (adaptor related protein complex 2 subunit sigma 1): (decreased process quality) ap2s1<p172/p172> ZDB-PUB-150311-3
- akt3b (AKT serine/threonine kinase 3b): (decreased rate) akt3b<a230/a230> ZDB-PUB-190402-7
- rof: (decreased process quality) rof<p180/p180> ZDB-PUB-150311-3
- cacnb2a (calcium voltage-gated channel auxiliary subunit beta 2a): (decreased rate) cacnb2a<a246/a246> ZDB-PUB-190402-7
- elfn1a (extracellular leucine rich repeat and fibronectin type III domain containing 1a): (decreased rate) elfn1a<a216/a216> ZDB-PUB-190402-7
- gpm6ab (glycoprotein M6Ab): (decreased rate) gpm6ab<a276/a276> ZDB-PUB-190402-7
- bcl11bb (BCL11 transcription factor B b): (increased rate) bcl11bb<a239/a239> ZDB-PUB-190402-7
- pappaa (pregnancy-associated plasma protein A, pappalysin 1a): (decreased process quality) pappaa<p170/p170> ZDB-PUB-150311-3
- kcna1a (potassium voltage-gated channel subfamily A member 1a): (decreased process quality) kcna1a<p181/p181> ZDB-PUB-150311-3
- gria1a (glutamate ionotropic receptor AMPA type subunit 1a): (increased rate) gria1a<a375/a375> ZDB-PUB-190402-7
- sbno1 (strawberry notch homolog 1 (Drosophila)): (decreased rate) sbno1<a214/a214> ZDB-PUB-190402-7
- grin2ab (glutamate ionotropic receptor NMDA type subunit 2A b): (increased rate) grin2ab<a279/a279> ZDB-PUB-190402-7; (decreased rate) grin2ab<a279/a279> ZDB-PUB-190402-7
- akt3a (AKT serine/threonine kinase 3a): (decreased rate) akt3a<a229/a229> ZDB-PUB-190402-7
- gramd1ba (GRAM domain containing 1Ba): (increased rate) gramd1ba<a278/a278> ZDB-PUB-190402-7
- satb1a (SATB homeobox 1a): (decreased rate) satb1a<a321/a321> ZDB-PUB-190402-7
- slc32a1 (solute carrier family 32 member 1): (decreased rate) slc32a1<a332/a332> ZDB-PUB-190402-7
- hcn1 (hyperpolarization activated cyclic nucleotide gated potassium channel 1): (increased rate) hcn1<a283/a283> ZDB-PUB-190402-7
- chst12a (carbohydrate sulfotransferase 12a): (increased rate) chst12a<a252/a252> ZDB-PUB-190402-7
- oidia: (decreased process quality) oidia<p179/p179> ZDB-PUB-150311-3
- syngap1b (synaptic Ras GTPase activating protein 1b): (decreased rate) syngap1b<a371/a371> ZDB-PUB-190402-7
- ep300a (EP300 lysine acetyltransferase a): (increased rate) ep300a<a360/a360> ZDB-PUB-190402-7
- ireb2 (iron responsive element binding protein 2): (decreased rate) ireb2<a287/a287> ZDB-PUB-190402-7
- ep300b (EP300 lysine acetyltransferase b): (increased rate) ep300b<a361/a361> ZDB-PUB-190402-7
- mmp16a (matrix metallopeptidase 16a (membrane-inserted)): (decreased rate) mmp16a<a301/a301> ZDB-PUB-190402-7
- adgrl3.1 (adhesion G protein-coupled receptor L3.1): (decreased process quality) adgrl3.1<zf3892/zf3892> ZDB-PUB-231003-58
